Set: robo3
Species: Homo sapiens
Database: Harmonizome dataset GeneRIF Biological Term Annotations
Description: roundabout, axon guidance receptor, homolog 3 (Drosophila). This gene is a member of the Roundabout (ROBO) gene family that controls neurite outgrowth, growth cone guidance, and axon fasciculation. ROBO proteins are a subfamily of the immunoglobulin transmembrane receptor superfamily. SLIT proteins 1-3, a family of secreted chemorepellants, are ligands for ROBO proteins and SLIT/ROBO interactions regulate myogenesis, leukocyte migration, kidney morphogenesis, angiogenesis, and vasculogenesis in addition to neurogenesis. This gene, ROBO3, has a putative extracellular domain with five immunoglobulin (Ig)-like loops and three fibronectin (Fn) type III motifs, a transmembrane segment, and a cytoplasmic tail with three conserved signaling motifs: CC0, CC2, and CC3 (CC for conserved cytoplasmic). Unlike other ROBO family members, ROBO3 lacks motif CC1. The ROBO3 gene regulates axonal navigation at the ventral midline of the neural tube. In mouse, loss of Robo3 results in a complete failure of commissural axons to cross the midline throughout the spinal cord and the hindbrain. Mutations ROBO3 result in horizontal gaze palsy with progressive scoliosis (HGPPS); an autosomal recessive disorder characterized by congenital absence of horizontal gaze, progressive scoliosis, and failure of the corticospinal and somatosensory axon tracts to cross the midline in the medulla. Alternative transcript variants have been described but have not been experimentally validated. [provided by RefSeq, Dec 2009] (NCBI Entrez Gene Database, 64221)
Set type: biological term
Association: gene-biological term associations from literature-supported statements describing functions of genes
Measurement: association by literature curation

Genes (2):
- ROBO3 (roundabout guidance receptor 3)
- ROBO4 (roundabout guidance receptor 4)
